Organism: Homo sapiens
Source: Harmonizome dataset ENCODE Transcription Factor Binding Site Profiles (part 2 of 2)
Set type: transcription factor binding site profile
Association: gene-transcription factor binding site profile associations by binding of transcription factor near transcription start site of gene in cell line
Measurement: transcription factor DNA-binding by ChIP-seq

Genes, continued:
MIR1243, MIR1245A, MIR1245B, MIR1252, MIR126, MIR1260B, MIR129-1, MIR1306, MIR130A, MIR1322, MIR138-1, MIR141, MIR142, MIR143, MIR145, MIR148B, MIR152, MIR153-1, MIR17, MIR17HG, MIR184, MIR18A, MIR1908, MIR191, MIR1915,
MIR1915HG, MIR193A, MIR19A, MIR200C, MIR202, MIR20A, MIR22, MIR26A1, MIR2861, MIR29A, MIR3124, MIR3128, MIR3130-1, MIR3130-2, MIR3131, MIR3155A, MIR3155B, MIR3158-1, MIR3158-2, MIR3167, MIR3185, MIR3189, MIR3196, MIR3197, MIR320B1,
MIR330, MIR33B, MIR345, MIR3609, MIR3613, MIR3614, MIR3615, MIR3618, MIR3651, MIR3654, MIR3663, MIR3678, MIR3684, MIR375, MIR3911, MIR3913-1, MIR3913-2, MIR3925, MIR3939, MIR3960, MIR425, MIR4253, MIR4262, MIR4266, MIR4291,
MIR4323, MIR4324, MIR4439, MIR4443, MIR4472-2, MIR4488, MIR449A, MIR449B, MIR449C, MIR4500HG, MIR4505, MIR4513, MIR4531, MIR4645, MIR4647, MIR4652, MIR4664, MIR4672, MIR4677, MIR4678, MIR4683, MIR4686, MIR4687, MIR4695, MIR4709,
MIR4712, MIR4738, MIR4739, MIR4740, MIR4743, MIR4761, MIR4782, MIR4783, MIR4784, MIR484, MIR548W, MIR567, MIR589, MIR601, MIR614, MIR615, MIR630, MIR638, MIR646HG, MIR670, MIR675, MIR708, MIR759, MIR769, MIR770,
MIR92B, MIRLET7I, MIS18BP1, MISO1, MITD1, MIX23, MLF2, MLLT10P1, MLLT11, MMAA, MMP10, MMP11, MMP16, MND1, MOB3A, MOB3B, MORC2-AS1, MORC4, MORF4L2, MORN3, MOV10, MPC1, MPV17, MPZL1, MREG,
MRGPRF, MRGPRG, MRGPRG-AS1, MRGPRX4, MRM1, MROH8, MRPL10, MRPL11, MRPL16, MRPL17, MRPL23, MRPL30, MRPL34, MRPL38, MRPL39, MRPL4, MRPL41, MRPL42, MRPL54, MRPS12, MRPS2, MRPS30, MRPS33, MRPS34, MS4A15,
MS4A6E, MS4A8, MSI1, MT1IP, MTDH, MTERF1, MTF1, MTFP1, MTFR1, MTFR1L, MTHFD2, MTHFS, MTMR4, MTMR6, MTMR9LP, MTRES1, MTX1, MUC1, MUCL1, MUCL3, MUS81, MXI1, MYC, MYCL, MYCN,
MYCNOS, MYEOV, MYH16, MYH7B, MYL12A, MYL6, MYL9, MYLIP, MYLK4, MYO15B, MYO18A, MYO1B, MYO1D, MYO1F, MYO1H, MYO5B, MYO7A, MYOCD, MYOF, MYOM3, MYORG, MYRF, MZT2A, MZT2B, N4BP2,
N4BP2L2, NAA20, NAA38, NAA50, NABP2, NADK, NADSYN1, NAE1, NALF2, NAPA, NBN, NCAM2, NCBP2, NCBP3, NCCRP1, NCEH1, NCKAP1, NCMAP, NCOA4, NCOR2, NDE1, NDST3, NDUFA6, NDUFAB1, NDUFAF3,
NDUFAF4, NDUFAF6, NDUFB10, NDUFB6, NDUFB7, NDUFB9, NDUFV1, NECAB2, NECAP2, NECTIN1, NECTIN2, NEDD4, NEDD4L, NEK1, NEK5, NEK7, NEK8, NEMF, NEO1, NES, NETO2, NEURL2, NEURL3, NEXMIF, NFASC,
NFATC4, NFE2L2, NFIB, NFKB2, NFKBIA, NFKBIL1, NFU1, NGDN, NHEJ1, NHERF1, NHLRC1, NHS, NHSL1-AS1, NHSL3, NIP7, NIPAL1, NIPAL3, NIPBL, NKAIN2, NKX2-1, NLE1, NLRX1, NMB, NME1, NME1-NME2,
NME2, NME3, NME4, NME9, NMNAT1, NMUR1, NNAT, NOB1, NOC3L, NOG, NOL11, NOL4, NOL4L, NOL7, NOL9, NOM1, NOP10, NOP53, NOTUM, NOXA1, NPAS2, NPAT, NPBWR1, NPC1, NPC2,
NPDC1, NPFF, NPPA-AS1, NPPC, NPR1, NPR2, NPR3, NPTX1, NPY1R, NR2C1, NR2F1, NR2F2, NR4A1, NR6A1, NRARP, NRF1, NRG2, NRN1L, NRP1, NRTN, NRXN2, NSFL1C, NSG2, NSMCE4A, NSUN4,
NT5C, NTMT1, NTRK2, NTS, NUDT15, NUDT17, NUDT19, NUDT3, NUDT8, NUP205, NUP210P1, NUS1, NXN, NXPH3, NYAP1, OC90, OCIAD2, OCRL, ODAD1, ODAD3, ODR4, OLFML2B, OLFML3, OMA1, OMP,
OPN5, OPTN, OR2A14, OR4S1, ORAI1, ORC1, ORC2, ORC4, OS9, OSBPL7, OSGEPL1, OSGIN1, OTOP2, OTUD3, OTULINL, OXR1, OXTR, P2RX4, P2RY11, P2RY13, P2RY2, P3H2, P3H4, P4HA1, P4HTM,
PABIR1, PABPC1L, PABPC4, PACS1, PADI6, PAFAH2, PAIP1, PAIP2, PAK1, PAK6, PAPPA, PAQR4, PARL, PARM1, PARP14, PARP3, PARP6, PAX2, PAX5, PAX9, PAXBP1, PAXIP1, PCBD2, PCBP2, PCBP3,
PCDH1, PCDH12, PCDH15, PCDHA11, PCDHA12, PCDHA13, PCDHA6, PCDHA7, PCDHA8, PCDHAC1, PCDHB10, PCDHB11, PCDHB12, PCDHB14, PCDHB16, PCDHB17P, PCDHB2, PCDHB3, PCDHB4, PCDHB6, PCDHB7, PCDHB8, PCDHB9, PCDHGA12, PCDHGA2,
PCDHGA9, PCDHGB1, PCDHGB5, PCDHGB7, PCDHGC3, PCGEM1, PCIF1, PCNA, PCNAP1, PCNP, PCNX1, PCOLCE, PCOTH, PCP4, PDE11A, PDE4A, PDE5A, PDE9A, PDGFRA, PDIA6, PDK2, PDRG1, PDS5A, PDS5B, PDSS2,
PDZD9, PEAR1, PEDS1, PEDS1-UBE2V1, PEG10, PELO, PES1, PEX1, PEX10, PEX26, PEX5, PEX7, PFKFB4, PGAP3, PGBD2, PGCKA1, PGLYRP2, PHACTR4, PHAX, PHF7, PHKG1, PHLDA1, PHLDA2, PHLDB1, PHLPP1,
PHOSPHO2, PHOSPHO2-KLHL23, PHTF2, PI4K2B, PIERCE1, PIEZO1, PIGC, PIGH, PIGO, PIGV, PIK3CA, PIK3IP1, PIM2, PINK1, PINX1, PIP5K1C, PIR, PITPNC1, PITPNM1, PIWIL3, PKN1, PKN3, PKNOX2, PLA2G4D, PLAC9,
PLCB1, PLCB2, PLCD3, PLCL1, PLEC, PLEKHA3, PLEKHA5, PLEKHA6, PLEKHA7, PLEKHG2, PLEKHG4, PLEKHJ1, PLK1, PLK2, PLK3, PLOD2, PLPP3, PLRG1, PLXDC1, PLXNA2, PLXNA4, PLXNB3, PMPCB, PNISR, PNPLA4,
PNPLA7, PNRC2, POC1B, POC1B-GALNT4, POFUT3, POGLUT2, POLG2, POLI, POLM, POLQ, POLR1F, POLR1G, POLR2C, POLR2D, POLR2H, POLR2J4, POLR3A, POLR3B, POLR3E, POM121L2, POMK, POP7, POU2F2, POU2F3, PPA2,
PPARD, PPFIBP2, PPIB, PPIF, PPL, PPM1F, PPM1G, PPM1H, PPM1J, PPP1CB, PPP1R14D, PPP1R3B, PPP1R3E, PPP1R9A, PPP1R9B, PPP2CB, PPP2R5E, PPP3R1, PPP5C, PPP6R2, PPRC1, PPY, PRAC2, PRAME, PRDM1,
PRDM16, PRDM8, PRDM9, PREP, PRICKLE1, PRICKLE2, PRICKLE3, PRICKLE4, PRIM2, PRIMA1, PRKAA1, PRKAB1, PRKAB2, PRKCE, PRKCG, PRKCSH, PRLR, PRMT1, PRMT2IP, PRMT3, PRMT5, PRND, PRNT, PROKR1, PRPF18,
PRPF38A, PRPF38B, PRPF4, PRPF40A, PRPF40B, PRPF6, PRPH, PRPS1, PRR14, PRRC2C, PRSS12, PRSS22, PRSS23, PRSS27, PRSS35, PRSS48, PRSS56, PRUNE1, PSCA, PSD3, PSG11, PSG6, PSMB4, PSMB7, PSMC3IP,
PSMC4, PSMC5, PSMD1, PSMD3, PSMD6, PSMD9, PSMF1, PSMG2, PSORS1C2, PSTK, PSTPIP2, PTBP3, PTDSS2, PTGR1, PTGS2, PTH2R, PTHLH, PTK6, PTMA, PTP4A2, PTPN14, PTPN6, PTPRCAP, PTPRE, PTPRF,
PTPRT, PTRHD1, PTTG1IP, PUM2, PVRIG, PXDN, PXDNL, PXK, PXN, PXT1, PXYLP1, PYGB, PYM1, QPCTL, QRFP, QRICH1, QTRT1, R3HCC1, RAB11A, RAB13, RAB27A, RAB2B, RAB32, RAB33B, RAB5IF,
RAB8A, RABAC1, RABGGTA, RAC3, RAD51D, RAD51L3-RFFL, RAD52, RADIL, RAG1, RALGDS, RAMP1, RAN, RAP2C, RAPGEF1, RAPGEF3, RARS1, RASAL1, RASAL2, RASD1, RASGEF1A, RASGEF1C, RASGRP1, RASIP1, RASL11A, RASSF5,
RASSF8, RAVER2, RBBP5, RBBP8NL, RBIS, RBM15B, RBM17, RBM19, RBM22, RBM24, RBM45, RBM46, RBM48, RBM4B, RCCD1, RCOR2, RCVRN, RDH5, REEP5, RELT, REPS1, RERG, REV1, REX1BD, REXO1,
RFFL, RFPL3, RGCC, RGL2, RGMA, RGMB, RGS10, RGS20, RGS3, RGS4, RGS6, RGS9, RHCG, RHOC, RHOF, RHOG, RHOQ, RHOT2, RHOV, RIGI, RILP, RIN1, RINT1, RIPK4, RIPOR3,
RMDN1, RNASE1, RNASE7, RND2, RND3, RNF126, RNF139, RNF141, RNF146, RNF150, RNF152, RNF17, RNF207, RNF215, RNF216, RNF216P1, RNF224, RNF24, RNF39, RNF43, RNF7, RNLS, RNU4ATAC, RNU5D-1, RNU5E-1,
ROBO2, ROM1, ROR1, RORC, RP9, RP9P, RPGR, RPL10, RPL10A, RPL11, RPL18A, RPL26, RPL26L1, RPL27, RPL32, RPL32P3, RPL36, RPL36A, RPL36A-HNRNPH2, RPL38, RPL39L, RPL5, RPLP0, RPN2, RPP14,
RPP25, RPP25L, RPP30, RPP40, RPRM, RPRML, RPS14, RPS15, RPS17, RPS19, RPS20, RPS26, RPS29, RPS3A, RPS4X, RPS6KA1, RPSA, RPUSD2, RRAGA, RRAGB, RRBP1, RRH, RRM2, RRP1, RRP9,
RRS1, RSAD1, RSF1, RSKR, RSL24D1, RSPH6A, RSPO2, RTCB, RTL9, RTN4, RTN4R, RTN4RL1, RTN4RL2, RTP3, RUFY4, RUSC1-AS1, RUSC2, RUVBL2, RXFP3, RYR3, S100A1, SAA3P, SAAL1, SACK1D, SACK1H,
SAMD1, SAMD10, SAMD4A, SAMD4B, SARS2, SAT1, SAXO4, SAXO5, SAXO6, SBDS, SBDSP1, SBF1, SCAF11, SCAF8, SCAI, SCAND1, SCAP, SCARNA16, SCARNA2, SCARNA20, SCGB1C1, SCGB1D2, SCGB2A1, SCGB2A2, SCMH1,
SCN2A, SCN3A, SCN5A, SCN8A, SCNN1G, SCRN2, SCUBE2, SDC1, SDC2, SDF2L1, SDHAP3, SDK1, SEC13, SEC14L1, SEC31B, SEC61A2, SEC62, SECISBP2, SECISBP2L, SELENOM, SELENON, SELL, SEMA3C, SEMA3G, SEMA5A,
SEMA5B, SEMA6A, SEMA6B, SENP3, SENP3-EIF4A1, SEPTIN4, SEPTIN7, SERF2, SERPINA7, SERPINE2, SERTAD3, SETBP1, SETD7, SF3A2, SF3A3, SFMBT1, SFN, SFR1, SFRP4, SFTPA2, SGCE, SGCZ, SGF29, SGMS1, SGPL1,
SGSM2, SH2B1, SH2D3A, SH2D4A, SH2D4B, SH2D5, SH3BP5L, SH3GL1, SH3GL3, SH3GLB1, SH3GLB2, SH3KBP1, SH3RF3, SHBG, SHROOM1, SIAH2, SIGLECL1, SIK2, SIPA1L3, SIRT4, SIRT5, SIX5, SLC10A3, SLC11A2, SLC12A5,
SLC12A9, SLC14A1, SLC14A2, SLC16A14, SLC17A5, SLC18A1, SLC18B1, SLC22A11, SLC22A23, SLC22A8, SLC23A3, SLC24A3, SLC25A1, SLC25A10, SLC25A19, SLC25A22, SLC25A24, SLC25A29, SLC25A45, SLC25A48, SLC25A5, SLC25A5-AS1, SLC25A51, SLC26A10P, SLC26A2,
SLC26A4, SLC26A5, SLC27A2, SLC27A4, SLC28A2, SLC29A3, SLC2A10, SLC2A13, SLC2A4, SLC2A8, SLC30A1, SLC30A5, SLC31A2, SLC33A2, SLC34A1, SLC35B1, SLC35B2, SLC35E4, SLC36A1, SLC37A4, SLC38A10, SLC39A13, SLC39A14, SLC39A8, SLC43A2,
SLC44A1, SLC4A8, SLC4A9, SLC52A3, SLC5A10, SLC5A5, SLC60A1, SLC60A2, SLC61A1, SLC6A17, SLC6A4, SLC6A6, SLC7A2, SLC7A7, SLC9A1, SLC9A4, SLC9A7, SLC9C1, SLCO3A1, SLCO4C1, SLFN5, SLIRP, SLIRP-OT1, SLIT3, SLITRK2,
SLITRK5, SMAD2, SMAGP, SMARCC2, SMARCD1, SMCO4, SMCP, SMG7-AS1, SMIM12, SMIM29, SMIM3, SMIM5, SMIM8, SMNDC1, SMOC1, SMPD4, SMTN, SMYD3, SMYD5, SNAI1, SNAI3, SNAPC4, SNAPC5, SNHG11, SNHG20,
SNHG7, SNORA13, SNORA17A, SNORA17B, SNORA24, SNORA6, SNORA70, SNORA71D, SNORA71E, SNORA7A, SNORA84, SNORD111B, SNORD124, SNORD126, SNORD139, SNORD1C, SNORD36A, SNORD36C, SNORD54, SNORD60, SNORD83A, SNRPC, SNRPD1, SNRPD2, SNRPE,
SNTA1, SNTG1, SNW1, SNX10, SNX15, SNX17, SNX18, SOAT1, SOCS1, SOCS2, SOCS3, SOD2, SOD3, SOFU1, SOHLH1, SORCS2, SORL1, SORT1, SOST, SOX11, SP1, SP9, SPACDR, SPAG1, SPAG17,
SPAG8, SPAG9, SPART-AS1, SPATA20, SPATA24, SPATA31E1, SPDL1, SPECC1, SPEF1, SPEF2, SPEG, SPG11, SPHK1, SPICE1, SPINK2, SPINK7, SPNS1, SPO11, SPOCD1, SPOCK1, SPP1, SPR, SPRR1B, SPRYD4, SPRYD7,
SPSB2, SPTB, SPTLC3, SQOR, SRCIN1, SRD5A3, SRGAP1, SRP9, SRPX, SRRM3, SRRM4, SRSF4, SRSF8, SRSF9, SRXN1, SSBP1, SSH2, SSNA1, ST13P4, ST3GAL5, ST8SIA1, STAB2, STAG1, STAG2, STAM2,
STARD10, STAT6, STAU2, STBD1, STEAP2, STIM1, STK10, STK17A, STK26, STK3, STK32B, STK4, STOML1, STPG1, STPG2, STRA13, STRA8, STUM, STX16, STX16-NPEPL1, STX3, STX8, STXBP3, STYK1, SUDS3,
SUFU, SUGT1, SUGT1P3, SULT1A2, SUOX, SUSD6, SVIL, SVIP, SYCE3, SYK, SYNM, SYNPO2, SYNRG, SYS1, SYS1-DBNDD2, SYT12, SYT17, SYT8, SYTL2, TAB1, TACR1, TAF10, TAF15, TAF1C, TAF3,
TAF6L, TAF7, TAFA2, TAFA3, TAMM41, TAS1R1, TAS2R38, TASOR2, TATDN1, TBC1D1, TBC1D10A, TBC1D14, TBC1D21, TBC1D4, TBC1D8, TBX1, TBX10, TBX3, TBX6, TCAF1, TCAM1P, TCEA2, TCEAL1, TCERG1, TCF7L1,
TCFL5, TCHP, TCN2, TCP11, TCTN3, TDRD3, TDRD7, TEDC1, TEKT4, TELO2, TENT5A, TERC, TESC, TESK1, TESMIN, TEX261, TEX264, TEX55, TFAM, TFAP2C, TFAP4, TFE3, TFEB, TGFA, TGFB1,
TGFB3, TGM2, TH, THADA, THAP10, THAP11, THAP8, THBD, THBS1, THBS3, THEM6, THOC5, THRB, THUMPD1, TIGD2, TIMCC, TIMM22, TIMM44, TINF2, TIPARP, TIPARP-AS1, TIPE2, TJP2, TK1, TLCD1,
TLCD3B, TLCD4-RWDD3, TLE1, TLL2, TLN2, TLR1, TLR10, TLR3, TLR6, TM4SF18, TM7SF2, TM7SF3, TMBIM4, TMBIM6, TMC4, TMC5, TMC7, TMCC2, TMCO6, TMEM102, TMEM106C, TMEM109, TMEM114, TMEM121, TMEM127,
TMEM131L, TMEM134, TMEM141, TMEM158, TMEM161A, TMEM167B, TMEM170A, TMEM179B, TMEM184A, TMEM185B, TMEM192, TMEM260, TMEM266, TMEM267, TMEM272, TMEM31, TMEM51, TMEM51-AS1, TMEM60, TMEM64, TMEM65, TMEM74B, TMEM80, TMEM82, TMEM92,
TMEM95, TMPO, TMSB15A, TMSB15B, TMT1B, TMTC2, TNFAIP2, TNFAIP3, TNFAIP8, TNFAIP8L2-SCNM1, TNFRSF10A, TNFRSF10A-DT, TNFRSF10D, TNFRSF12A, TNFRSF13C, TNFRSF14, TNFRSF21, TNFRSF25, TNNI2, TNR, TNS2, TOMM20L, TOMM22, TOMM40L, TOMM6,
TONSL, TOP1P1, TOR2A, TOX4, TP53, TP53BP1, TP53BP2, TP53I11, TP53I3, TPD52L1, TPD52L2, TPGS1, TPH2, TPM4, TPMT, TPR, TPTE2P6, TRABD2A, TRAF6, TRAM1, TRAM2, TRAPPC2L, TRAPPC3, TRAPPC5, TREX1,
TRIB1, TRIB2, TRIL, TRIM13, TRIM14, TRIM45, TRIM46, TRIM47, TRIM5, TRIM8, TRIOBP, TRIP10, TRIR, TRMO, TRPC4, TRPC4AP, TRPC7, TRPV2, TRRAP, TSC22D2, TSC22D3, TSEN54, TSFM, TSHR, TSKS,
TSLIG3C, TSPAN15, TSPAN6, TSPOAP1, TSR1, TSSC4, TSSK3, TTC13, TTC19, TTC21B, TTC31, TTC33, TTC5, TTC9B, TTLL1, TTLL11, TTLL4, TUBA1B, TUBGCP2, TUFM, TXNDC16, TXNDC9, TYRO3, TYSND1, TYW1,
TYW1B, TYW3, U2AF1, U2AF2, UBAC2, UBAC2-AS1, UBALD1, UBC, UBE2G1, UBE2G2, UBE2L6, UBE2Q1, UBE2Q2P1, UBE2T, UBE3D, UBE4B, UBFD1, UBQLN1, UBXN1, UCHL3, UCKL1, UGT1A5, ULBP3, ULK3, UMODL1-AS1,
UNC13D, UNC45A, UNC5CL, UNK, UNKL, UPK2, UQCC2, UQCRQ, UROC1, USB1, USF2, USH1G, USO1, USP15, USP2, USP22, USP4, USP42, USP43, UTP23, UTP25, UTP3, UTP6, VANGL1, VASP,
VBP1, VCAN, VCL, VDR, VEGFA, VIPAS39, VIT, VKORC1, VMO1, VNN1, VPS13C, VPS13D, VPS18, VPS33A, VPS35L, VPS36, VPS37D, VPS4A, VSTM2L, VSX1, VTA1, VTRNA1-2, VWA2, VWCE, WAPL,
WARS1, WASF1, WDR18, WDR19, WDR25, WDR38, WDR41, WDR62, WDR70, WDR73, WDR87, WDR89, WDR97, WFDC10A, WFDC2, WFDC3, WFDC9, WNK1, WNT1, WNT10B, WNT11, WNT2B, WNT7B, WNT9A, WSCD1,
WWOX, XDH, XKR8, XKR9, XRCC5, XTBD1, XXYLT1, XYLB, YAF2, YARS2, YBX2, YDJC, YJU2, YLPM1, YME1L1, YOD1, YPEL2, YTHDF1, YTHDF2, YWHAG, ZAR1L, ZBBX, ZBED3, ZBTB11, ZBTB21,
ZBTB33, ZBTB34, ZBTB39, ZBTB45, ZC3H10, ZCCHC18, ZCCHC4, ZCCHC9, ZDHHC8, ZDHHC8BP, ZFAND4, ZFP36L2, ZFP42, ZFP62, ZFP64, ZFP91, ZFP91-CNTF, ZFTA, ZFTRAF1, ZFYVE9, ZGPAT, ZHX2, ZMYM2, ZMYND10, ZNF114,
ZNF142, ZNF185, ZNF20, ZNF212, ZNF219, ZNF221, ZNF25, ZNF250, ZNF251, ZNF282, ZNF3, ZNF319, ZNF34, ZNF341, ZNF354A, ZNF385D, ZNF398, ZNF417, ZNF425, ZNF449, ZNF462, ZNF491, ZNF503, ZNF503-AS2, ZNF511,
ZNF554, ZNF572, ZNF576, ZNF580, ZNF593, ZNF607, ZNF616, ZNF684, ZNF687, ZNF700, ZNF703, ZNF706, ZNF746, ZNF747, ZNF767P, ZNF772, ZNF775, ZNF777, ZNF778, ZNF783, ZNF786, ZNF808, ZNF821, ZNF839, ZNF843,
ZNHIT2, ZNHIT6, ZNRD2, ZNRF1, ZPBP, ZRANB2, ZSCAN2, ZSCAN20, ZSCAN25, ZSWIM7, ZW10, ZYX, ZZZ3

Set: CTCF_MCF-7_hg19_2
